NONMMUG016352
Mus musculus, miEAA, NPInter precursor

microRNAs (5):
mmu-mir-132, mmu-mir-148b, mmu-mir-212, mmu-mir-27a, mmu-mir-27b
